# smooth muscle of dorsal prostate

Organism: Mus musculus
Source: Alliance of Genome Resources curated wild-type expression
Aspect: anatomical structure

Genes expressed here (3):
- Axin2 (axin 2): (TS28, RNA in situ)
- Acta2 (actin alpha 2, smooth muscle, aorta): (TS28, immunohistochemistry) PMID:21624358; (TS28, immunohistochemistry) PMID:25968320
- Wnt5a (WNT family member 5A): (TS28, RNA in situ)

Identifier: EMAPA:29818
Parent terms: is a prostate gland smooth muscle; part of dorsal prostatic interstitium
